18524951
Homo sapiens, miEAA, miRBase Pubmed precursor

microRNAs (5):
- hsa-mir-1537
- hsa-mir-1539
- hsa-mir-103b-2
- hsa-mir-1538
- hsa-mir-103b-1
